GO term: multivesicular body
Species: Saccharomyces cerevisiae S288C
Database: Gene Ontology annotations
Description: A type of endosome in which regions of the limiting endosomal membrane invaginate to form internal vesicles; membrane proteins that enter the internal vesicles are sequestered from the cytoplasm.
Identifier: GO:0005771
Synonyms: multivesicular endosome; MVB; MVE
Parent terms: is a late endosome
Child terms with annotated genes: multivesicular body membrane (3)
Aspect: cellular component
Evidence codes: IBA biological aspect of ancestor; IDA direct assay; IMP mutant phenotype

Genes annotated directly (3):
- GAP1 (amino acid permease GAP1): located in, IMP PMID:14523026
- VTA1 (Vta1p): is active in, IBA | located in, IDA PMID:14701806
- YPT7 (Rab family GTPase YPT7): located in, IDA PMID:38536036

Genes annotated directly: is active in, IBA (6):
VPS24, VPS60, DID2, SNF7, VPS20, DID4

Further genes annotated to more specific terms (3):
ATG15, CCZ1, MON1
